# ZFY (zinc finger protein Y-linked)

Organism: Homo sapiens
Source: ChEA3 tissue library, circulatory
Content: genes co-expressed with the factor in samples of this tissue

Co-expressed genes (300):
USP9Y, KDM5D, DDX3Y, PRKY, UTY, RP11-576C2.1, TXLNGY, DCAF17, EIF1AY, HCFC2, PPP1R2, ZNF583, TLK2, ZBTB11, ZNF654, TBC1D12, ERCC6L2, CDC73, UBE3A, ZC3H12C, ZNF781, UBR2, BLTP3B, ZBTB21, NRIP1,
ZNF644, CPEB2, ERCC4, HSFY3P, PPP1R12A, AFTPH, TOGARAM1, RAB3GAP2, ZBTB41, SLC25A46, ZFP28, SRFBP1, ANKRD13C, TASOR, TNKS, ATAD2B, FBXO30, MED13, ZNF550, TRMT13, XRN1, CFAP97, DPP8, UBR1, ZHX1,
METTL15, REST, GCFC2, ZBTB38, PSMA6P1, ERBIN, RHOT1, ZNF25, ZNF12, ANGEL2, CTDSPL2, REPS1, POLK, RLF, SPG11, ZFYVE16, COG3, FMR1, CCNT1, PPP4R3B, DIS3, ZNF800, DNAJB14, BRAF, CCDC102B,
CUL5, UEVLD, SULT1C2, DYRK1A, HDAC9, ZNF606, CAPN7, RLIM, FBXL4, KIF27, RASSF8, ZNF24, TBL1XR1, VCPIP1, ATE1, DCAF10, LAMTOR3, MIA3, STX17, ZMYM5, NPHP3, NUFIP2, EDRF1, ZBTB1, ARFGEF1,
CREB1, WDR7, MLH3, TAOK1, CHM, PTCD2, ZNF148, ACAP2, ZBTB43, ZNF441, FAM76B, DNAH12, TUT7, PTAR1, CYLD, DMXL1, MYO9A, SLC30A9, HELZ, AVL9, ZNF638, MORC3, RUFY2, UFL1, GIGYF2,
QRSL1, RIF1, ZNF160, HAPSTR1, TULP4, COX18, KDM4C, SAMD9, SLFN5, PIBF1, PPP3CC, RP11-814E24.3, NLRC4, APPL1, ZMYND11, SCAF8, MARCHF7, OXR1, NEK1, IFIT2, AKAP11, ZNF264, SEPSECS, STAM2, CNTLN,
ZNF770, TBC1D23, RAB11FIP2, GTPBP10, DTWD2, VPS13C, MAP2K4, RRN3P1, EXOC8, SUPT20H, BIRC6, ZNF451, JAK2, MYNN, CENPC, TRAPPC8, PPFIBP1, SLC35A3, SEC24A, SPAG9, LYSMD3, RUFY3, DPPA2P1, LTN1, RBAK,
FOXN2, PCF11, RP11-69H7.2, GTF2IRD2B, USP33, ZNF134, CCDC66, NAA25, KLHL15, SP3, KRT17P7, DDX59, AHR, RBM27, USP24, NSUN4, BLZF1, CDK13, SNAPC3, TRPM7, NSUN6, DENND6A, SUCO, CEP112, THAP6,
ZNF844, NLGN4Y, CEP350, GPATCH2L, BTAF1, CPLANE1, ZNF528, RP4-728D4.3, DCUN1D1, ITPRIPL2, MIMS1, ZMYM6, ZNF880, IFRD1, LEMD3, MRPS31P5, CLOCK, SMAD4, CHIC1, STK3, LNPEP, APPBP2, SDCCAG8, RP11-274B21.1, MCPH1,
SLC33A1, KMT5B, FER, ZNF551, DENND4A, ZNF548, PPP1CB, XIAP, EPC2, AFG1L, ZDHHC17, NUP58, TTC39B, ARFGEF2, MINDY2, MAGI2, UBR5, C21orf91, ZNF780A, TAS2R12P, USP45, CLK4, SHOC2, ZNF717, RICTOR,
PEX1, ZNF518A, SMG1P1, BBX, FNIP1, BLTP1, TRMT5, ZNF140, RP11-462D18.2, TRIP11, AEBP2, GORAB, IBTK, AFF4, DCUN1D4, ATR, CHD9, DENND4C, ZNF507, ZNF44, ZNF407, RP11-1109M24.7, VTI1A, PUS7L, CLPX,
LIN7C, ZMYM2, SOS1, SOCS6, VPS8, MX2, MED13L, LDHAL6CP, RELCH, IFT38, FBXL3, TASOR2, VCAM1, PRDM9, LRRC58, RP11-21M7.2, WDR89, LRCH2, PPM1A, DOP1A, ZNF546, THUMPD1, ZNF197, TDRD3, KLF12
